mitochondrial DNA depletion syndrome 18
Rattus norvegicus, Alliance of Genome Resources disease annotations

A mitochondrial DNA depletion syndrome characterized by early onset progressive weakness, atrophy of the distal limb muscles, and multiple mitochondrial oxidative phosphorylation deficiencies that has material basis in homozygous mutation in the SLC25A21 gene on chromosome 14q11.3.

Identifier: DOID:0070449
Synonyms: MTDPS18; SLC25A21-RELATED CONDITION
Parent terms: is a autosomal recessive disease; is a mitochondrial DNA depletion syndrome
Evidence codes: IEA electronic annotation

Associated genes (1):
- Slc25a21 (solute carrier family 25 member 21): implicated via orthology, IEA based on SLC25A21 (Hsa)
